cuticle permeability increased
Caenorhabditis elegans, WormBase phenotype annotations

The cuticle of animals becomes more permeable to dyes or stains, such as Hoechst 33258, or other substances compared to controls.

Identifier: WBPhenotype:0002641
Parent terms: is a cuticle integrity decreased

Genes whose perturbation gives this phenotype (10):
- blmp-1 (B lymphocyte-induced maturation protein 1 homolog): (RNAi) WBPaper00061724
- ceh-60 (Homeobox protein ceh-60): (allele) WBPaper00058801
- dpy-10 (Cuticle collagen dpy-10): (RNAi) WBPaper00061220
- dpy-7 (Cuticle collagen dpy-7): (allele) WBPaper00061220; (RNAi) WBPaper00061220
- dpy-8 (Nematode cuticle collagen N-terminal domain-containing protein): (allele) WBPaper00061220; (RNAi) WBPaper00061220
- dpy-9 (Nematode cuticle collagen N-terminal domain-containing protein): (allele) WBPaper00061220; (RNAi) WBPaper00061220
- gmap-1 (GM2 Activator Protein family member): (allele) WBPaper00064675
- lir-1 (BED-type domain-containing protein;LIn-26 Related): (RNAi) WBPaper00061724
- pdtf-1 (Permeability-Determining Transcription Factor): (RNAi) WBPaper00061724
- T14B4.19 (Tantalus domain-containing protein): (allele) WBPaper00061220; (RNAi) WBPaper00061220
